Organism: Homo sapiens
Source: Enrichr library Jensen COMPARTMENTS
Set type: proteins located in a subcellular compartment
Resource: http://compartments.jensenlab.org/

Genes (334):
ABITRAM, ADAM15, ADAM9, ADGRL2, AKR1C1, AKT1, AKTIP, ALCAM, ALOX5AP, ANPEP, ANXA1, ANXA11, ANXA2, ANXA3, ANXA4, ANXA5, APCS, ARHGDIA, ARHGDIB, ASPN, ATL2, B3GNT2, B4GALNT3, B4GALT1, B4GALT2,
B4GALT5, B4GALT7, BCAP29, BMP1, BRAP, C1GALT1, C6orf58, C8G, CA9, CADM1, CALR, CALU, CAP1, CAPG, CAPN5, CAPN8, CARD9, CAV1, CCL11, CCL2, CCL5, CCN1, CCN2, CD200, CD209,
CD274, CD4, CD40, CD40LG, CD44, CD6, CD7, CD79A, CD83, CD86, CD8A, CDH26, CDHR2, CEACAM1, CEACAM5, CFL1, CHCHD5, CHI3L1, CIMIP1, CLC, CLEC4E, CLEC6A, CLEC7A, CLU, CMTM7,
COLGALT1, COMMD5, CPNE6, CRADD, CST3, CTLA4, CTNNB1, CTSL, CXCL8, DEFB129, DHDH, EGF, EIF5A, ELMO2, EMP3, ENO1, ERP29, ERVV-2, EXTL2, F5H6K3, FABP5, FCN2, FCRL4, FGF2, FGF6,
FLT1, FLT4, FOSB, FOXP3, FUBP1, GAL3ST3, GALM, GALNT6, GCNT1, GCNT3, GCSAM, GEMIN4, GNL3, GRN, GSTP1, GZMH, HARS2, HAVCR2, HERPUD1, HILPDA, HP, HPGDS, HRAS, HS2ST1, HS3ST6,
HSD3B1, HSPA5, HSPB1, HSPB2-C11orf52, HSPB3, ICOSLG, IDO1, IDO2, IFNA13, IFNG, IKZF2, IL10, IL13, IL13RA2, IL15, IL17A, IL17F, IL17RA, IL1B, IL2, IL4, IL5, IL6, ITGAE, ITGAM,
ITGAX, ITGB1, ITIH4, KDR, KL, KLB, KLRC3, KRT10, KRT19, KRT7, LCN2, LDHB, LGALS1, LGALS12, LGALS13, LGALS14, LGALS2, LGALS3, LGALS3BP, LGALS4, LGALS7, LGALS7B, LGALS8, LGALS9, LGALS9C,
LGALSL, LMAN1, LMAN2, LTA, LTF, LUM, LY75, LYAR, LYZ, MAN2A1, MAP3K2, MAP4K3, MAPK1, MAPK3, MAPK8, MCAM, MGAT4A, MGAT5, MGAT5B, MIF, MIOX, MMP2, MMP3, MMP9, MOG,
MORF4L1, MSLN, MT4, MTPN, MUC1, MUC15, MUC16, MYDGF, MYO7B, NANS, NBEAL2, NDRG1, NEK8, NEU3, NKG7, NMI, NPM1, NPTXR, NRP1, ODR4, OPRPN, OXTR, P4HA2, P4HB, PAEP,
PARK7, PDCD1, PDCD1LG2, PDE4D, PDIA3, PEBP1, PFN1, PGAM1, PGLYRP1, PGR, PHB1, PLAU, PLXNA4, POSTN, POTEI, PPIA, PRDX1, PRDX2, PRDX4, PRELP, PRR4, PTN, PTPRC, PTPRE, RAB11B,
RCN1, RCN3, REG3G, RET, RIDA, RPL29, RPL37, RPLP1, RPS4X, RPSA, S100A11, S100A3, S100A4, S100A6, SCGB1D1, SELE, SELENOM, SELP, SEMA3A, SERPINH1, SFN, SH3BGRL, SLC13A2, SLC25A40, SNHG32,
SNORD27, SPARC, SPN, SPP1, SPRED2, SPRY1, SRC, SRSF2, SSC5D, ST3GAL1, ST3GAL3, ST3GAL4, ST3GAL6, ST6GAL1, ST6GALNAC2, ST6GALNAC4, STMN1, SUN3, SUSD2, SYK, TAGLN, TAGLN2, TDG, TDO2, TGFB1,
THBS1, TLR2, TLR4, TMEM147, TMEM245, TMEM63A, TNC, TNF, TNFAIP6, TP53, TPD52L2, TREM1, TRIM16, TRIM23, TRL-TAG1, TRPC5, TRPV5, TSPAN5, TTR, TWIST2, TXNDC17, UCK2, UNC119B, UPP2, VEGFA,
VPS13C, WNT7A, YWHAZ, ZAP70, ZBTB46, ZBTB7B, ZFTRAF1, ZNF675, ZSWIM2

Gene list: Protein complex involved in cell-cell adhesion
